# cyclin-dependent protein serine/threonine kinase activity (GO:0004693)

Organism: Danio rerio
Source: FishEnrichr library GO Molecular Function 2018
Set type: genes annotated to a Gene Ontology molecular function

Genes (23):
- cdk1 (cyclin dependent kinase 1)
- cdk10 (cyclin dependent kinase 10)
- cdk11b (cyclin dependent kinase 11B)
- cdk12 (cyclin dependent kinase 12)
- cdk13 (cyclin dependent kinase 13)
- cdk14 (cyclin dependent kinase 14)
- cdk15 (cyclin dependent kinase 15)
- cdk16 (cyclin dependent kinase 16)
- cdk19 (cyclin dependent kinase 19)
- cdk2 (cyclin dependent kinase 2)
- cdk20 (cyclin dependent kinase 20)
- cdk21 (cyclin-dependent kinase 21)
- cdk4 (cyclin dependent kinase 4)
- cdk5 (cyclin dependent kinase 5)
- cdk6 (cyclin dependent kinase 6)
- cdk7 (cyclin dependent kinase 7)
- cdk8 (cyclin dependent kinase 8)
- cdk9 (cyclin dependent kinase 9)
- cdkl1 (cyclin dependent kinase like 1 (CDC2 related kinase))
- cdkl5 (cyclin dependent kinase like 5)
- prpf4ba (pre-mRNA processing factor 4Ba)
- prpf4bb (pre-mRNA processing factor 4Bb)
- si:dkey-166c18
